prostate neoplasm
Homo sapiens, Harmonizome dataset HPO Gene-Disease Associations

A male reproductive organ cancer that is located_in the prostate. (Human Disease Ontology, DOID_10283)

Link: http://compbio.charite.de/hpoweb/showterm?id=HP:0100787
Set type: phenotype
Association: gene-phenotype associations by mapping disease genes to disease phenotypes
Measurement: association by data aggregation

Genes (8):
MSR1, IGHV4-34, MAD1L1, AR, BRCA2, TP53, KLF6, RNASEL
